Organism: Homo sapiens
Source: Harmonizome

ANO3, ANO4, ANO6, ANO7, ANO9 (calcium activated galactosylceramide scrambling; The movement of a population of galactosylceramide molecules from one leaflet of the plasma membrane bilayer to the opposite leaflet as a result of a calcium stimulus. (Gene Ontology, GO_0061591))
DMRTC2 (regulation of histone h3-k9 dimethylation; Any process that modulates the frequency, rate or extent of histone H3-K9 dimethylation. (Gene Ontology, GO_1900109))
RB1, SIRT7, SMARCA4, TCF7L1, ZNF268 (regulation of transcription during mitosis; A cell cycle process that modulates the frequency, rate or extent of transcription during mitosis. (Gene Ontology, GO_0045896))
AIP, EGLN1, GNAT1, MAPK7 (negative regulation of cyclic-nucleotide phosphodiesterase activity; Any process that stops or reduces the rate of cyclic nucleotide phosphodiesterase activity, the catalysis of the reaction: nucleotide 3',5'-cyclic phosphate + H2O = nucleotide 5'-phosphate. (Gene Ontology, GO_0051344))
GFY, SPATA7, TUB (protein localization to nonmotile primary cilium; A process in which a protein is transported to, or maintained in, a location within a nonmotile primary cilium. (Gene Ontology, GO_0097499))
PTPN2 (negative regulation of interleukin-2-mediated signaling pathway; Any process that stops, prevents or reduces the frequency, rate or extent of interleukin-2-mediated signaling pathway. (Gene Ontology, GO_1902206))
SLC35A2, SLC35A3, SLC35B1, SLC35B4, SLC35D1 (pyrimidine nucleotide-sugar transmembrane transport; The directed movement of pyrimidine nucleotide-sugars across a membrane. Pyrimidine nucleotide-sugars are pyrimidine nucleotides in glycosidic linkage with a monosaccharide or monosaccharide derivative. (Gene Ontology, GO_0090481))
AGT, CEMIP, WNT5A (regulation of protein kinase c activity; Any process that modulates the frequency, rate or extent of protein kinase C activity. (Gene Ontology, GO_1900019))
BCOR, BRCA1, MACROH2A1, KDM1A (negative regulation of histone h3-k4 methylation; Any process that stops, prevents, or reduces the frequency, rate or extent of the covalent addition of a methyl group to the lysine at position 4 of histone H3. (Gene Ontology, GO_0051572))
PARK7 (positive regulation of superoxide dismutase activity; Any process that activates or increases the frequency, rate or extent of superoxide dismutase activity. (Gene Ontology, GO_1901671))
BCOR, IWS1, PAXIP1 (regulation of histone h3-k36 methylation; Any process that modulates the frequency, rate or extent of the covalent addition of a methyl group to the lysine at position 36 of histone H3. (Gene Ontology, GO_0000414))
EIF5A, EIF5A2, EIF5AL1, USP16 (positive regulation of translational elongation; Any process that activates or increases the frequency, rate or extent of translational elongation. (Gene Ontology, GO_0045901))
G6PD (negative regulation of protein glutathionylation; Any process that decreases the rate, frequency, or extent of protein glutathionylation. Protein glutathionylation is the protein modification process in which a glutathione molecule is added to a protein amino acid through a disulfide linkage. (Gene Ontology, GO_0010734))
ALB, C9 (killing by symbiont of host cells; Any process mediated by an organism that results in the death of cells in the host organism. The host is defined as the larger of the organisms involved in a symbiotic interaction. (Gene Ontology, GO_0001907))
ALB, C9 (hemolysis in other organism; The cytolytic destruction of red blood cells, with the release of intracellular hemoglobin, in one organism by another. (Gene Ontology, GO_0044179))
CDH3, RAPGEF2, SLC24A5, TYRP1, ZEB2 (regulation of secondary metabolite biosynthetic process; Any process that modulates the frequency, rate or extent of secondary metabolite biosynthetic process. (Gene Ontology, GO_1900376))
RB1, SMARCA4 (negative regulation of transcription during mitosis; Any process that stops, prevents, or reduces the frequency, rate or extent of transcription during mitosis. (Gene Ontology, GO_0007068))
CDC42, FGF10 (submandibular salivary gland formation; The developmental process pertaining to the initial formation of a submandibular salivary gland. This process begins with a thickening of the epithelium next to the tongue and ends when a bud linked to the oral surface is formed. (Gene Ontology, GO_0060661))
NTRK3 (modulation by symbiont of host transcription; Any process in which an organism modulates the frequency, rate or extent of its host's transcription. The host is defined as the larger of the organisms involved in a symbiotic interaction. (Gene Ontology, GO_0052026))
BAX (positive regulation of apoptotic dna fragmentation; Any process that activates or increases the frequency, rate or extent of apoptotic DNA fragmentation. (Gene Ontology, GO_1902512))
CTR9, SKIC8 (regulation of histone h3-k79 methylation; Any process that modulates the frequency, rate or extent of histone H3-K79 methylation. (Gene Ontology, GO_2001160))
SLC25A17, SLC25A26, SLC25A42, SLC28A2, SLC28A3, SLC35B2 (purine nucleoside transmembrane transport; The directed movement of a purine nucleoside across a membrane. A purine nucleoside is a purine base covalently bonded to a ribose or deoxyribose sugar. (Gene Ontology, GO_0015860))
ELAPOR1, RALB (positive regulation of vacuole organization; Any process that activates or increases the frequency, rate or extent of a process involved in the formation, arrangement of constituent parts, or disassembly of a vacuole. (Gene Ontology, GO_0044090))
HNRNPD, PER1, PER2, RBM4 (circadian regulation of translation; Any process that modulates the frequency, rate or extent of mRNA translation with a regularity of approximately 24 hours. (Gene Ontology, GO_0097167))
SLC22A9 (short-chain fatty acid transport; The directed movement of short-chain fatty acids into, out of or within a cell, or between cells, by means of some agent such as a transporter or pore. Short-chain fatty acids are fatty acids with a chain length of less than C6. (Gene Ontology, GO_0015912))
SLC25A29 (acyl carnitine transmembrane transport; The directed movement of acyl carnitine across a membrane. (Gene Ontology, GO_1902616))
PLAUR (urokinase plasminogen activator signaling pathway; A series of molecular signals initiated by the binding of urokinase plasminogen activator to a receptor on the surface of a target cell, and ending with regulation of a downstream cellular process, e.g. transcription. (Gene Ontology, GO_0038195))
FLCN (negative regulation of energy homeostasis; Any process that stops, prevents or reduces the frequency, rate or extent of energy homeostasis. (Gene Ontology, GO_2000506))
NCKAP1L, NUAK1, PPP1R12A (regulation of myosin-light-chain-phosphatase activity; Any process that modulates the frequency, rate or extent of myosin-light-chain-phosphatase activity. (Gene Ontology, GO_0035507))
IRF2BPL, STAT5A, STAT5B (development of secondary female sexual characteristics; The process whose specific outcome is the progression of the secondary female sexual characteristics over time, from their formation to the mature structures. In female humans, these include growth of axillary and pubic hair, breast development and menstrual periods. Their development occurs in response to sex hormone secretion. (Gene Ontology, GO_0046543))

Collection: GO Biological Process Annotations 2015
